Organism: Homo sapiens
Source: ChEA3 tissue library, fibroblast
Content: genes co-expressed with the factor in samples of this tissue

Co-expressed genes (300):
PTPN11, SEC62, HOXC9, EIF2S2, CCDC92, ROCK2, ZBTB7A, MXD3, FAM149B1, MTDH, RRAGC, CIMIP2A, MT-ND6, FAM110A, MACO1, LMO4, SUPT4H1, RP11-432F4.2, METRNL, GS1-393G12.13, CNTD1, SRPK2P1, TAF10, SAP30L, FSCN3,
PIPSL, MTND6P4, HEBP2, RP11-47I22.4, MRNIP, MXRA7, RP11-54D18.4, EIF2S2P4, NFIX, RPL35A, TRIOBP, CLEC2B, RPL23AP95, GDNF, CD72, AL928654.7, SRP72, CATSPERH, TLN1, PARVB, ANKRD13A, IRS2, ABHD17A, LSMEM2, APBB1IP,
PEA15, NPRL3, WIPF1, EIF5B, URI1, LIMA1, CCDC74BP1, CCDC107, RP11-1099M24.7, HSPE1P2, MAP3K3, PAFAH1B1, TMEM79, MAPKAP1, DEGS2, ARPC5L, TOLLIP, DDTL, TRAM2, PRRX1, UPF3AP3, GPR62, ITGB5, AGBL5, GPAT4,
TWIST2, KB-1027C11.4, EME1, PINK1, RP11-315D16.2, MAN2B2, DDX54, NFIC, MICALL1, ZHX3, CAST, SPECC1L, FAM20B, EMILIN2, CTDNEP1, CCDC34, RPS26, BACE2, WIPI2, NNMT, CDK11B, CLMP, HOXC6, RAB35, KLHL21,
ZFP91, RANBP9, SZRD1, SLC49A3, BRI3, PLD4, EIF4A1P13, TLCD3A, ARHGAP29, ABCF1, C6orf89, EMP1, ZNFX1, NMT1, MTPN, ATP2A1, AC007192.4, CAPN12, OPTN, HOXC8, NFKB1, RP11-341D18.2, SH3KBP1, ABI3BP, UBE2I,
SNX9, SRRM1P3, UBE2Q1, CHRNE, RP1-37E16.12, PAQR4, DGAT1, TRIM8, RPL14, BAZ1A, ACTN4, ERP29, FTH1P7, JDP2, CDK5RAP2, FIP1L1, FKBP15, GNAI2, AEBP1, KRTAP2-3, JUN, RAB31, PDAP1, SIRPA, HNRNPUL1,
MPRIP, CTDSP1, PGRMC2, KHSRP, KHNYN, TRIM44, CUEDC1, PLP2, RP11-791G16.4, BMPER, TPT1, PHYKPL, RNF39, CEBPB, FOXD1, TMEM140, AKR1C2, ANP32B, CYB5R3, LAMP1, C8orf82, IRX5, BOLA2, RAD23B, STK24,
HOXC10, PLTP, PURA, BAIAP2L2, CMTM7, SMC3, OR2A25, MYO1E, FAM180A, SLC7A1, RPL28, RPL3P4, FUZ, DYNC1I2, VEGFB, MAPKAPK2, TREH, CIDEB, HNRNPUL2, WIZ, TMEM98, FOSL2, KPNB1, RAB11FIP3, YAP1,
MYO1C, TREX2, MTND1P2, CTSZ, HDGF, CDK13, MGAT1, SERTAD2, RP11-561B11.2, RPLP1, ARHGAP35, IRX3, CA12, DAB2, SUFU, CPNE2, GSK3B, CCDC80, HABP4, MTND6P3, TTC7A, CCDC59, MAP4K4, MKI67P1, DNASE2,
CTSB, PPFIBP1, SMC4, GRIN2D, NOP14, IFITM10, ETS1, FSTL1, AKR1C1, CTD-2207O23.10, SETD7, TLE5, FAM120A, TUSC1, LRRFIP2, METRN, GPX7, CCNY, TLN2, SLK, KMT5A, ADAM12, HS3ST3A1, RAD9A, MAP4,
DNAJB12, TRNP1, WASF2, PATL1, SASH1, CCBE1, GGNBP2, MDFIC, LDLRAD2, BACE1, CAVIN1, RP11-95M15.2, GNA11, RHOQ, SRC, RMND5B, ADCY3, ROCK1, SUMO3, JMJD8, SLC66A2, SPINK9, ARG2, CAMK2N1, IER5L,
AGPAT3, RPL17-C18orf32, FYN, ARHGAP21, LRP10, RPS27P15, ZNF777, YIPF2, MTND6P22, IQGAP1, RBMS1, CMIP, VGLL3, SH2D4A, ADAMTS2, SMTN, TIMP2, TNRC18, FZR1, CDC6, KIF13A, ETF1, PACS1, SNX22, PPP1R18

Transcription factor: MBD2 (methyl-CpG binding domain protein 2)
